microRNA set: cortical microtubule organization
Species: Homo sapiens
Database: miEAA, miRPathDB GO Biological process mature

microRNAs (1):
- hsa-miR-18a-5p
